# Lung Male 20-29

Organism: Homo sapiens
Source: Enrichr library GTEx Tissues V8 2023
Set type: genes expressed above or below average in a tissue or tissue sample
Resource: https://gtexportal.org/home/

Up-regulated or higher (100):
A2M, ABCA3, ACOXL, ACP5, ACVRL1, ADAMTS8, ADGRF5, ADGRL2, AGER, ALPP, ATP11A, CACNA2D2, CASS4, CCL18, CCL23, CCRL2, CD68, CEACAM6, COL6A5, CSF2, CTSH, DRAM1, DUOX1, EMP2, EPAS1,
F2RL3, FGFR4, FLRT3, FOLR1, GALNT18, GGTLC1, GPRC5A, HHIP, HTRA4, ICAM1, IL33R, INMT, ITGB6, KRT7, LAMP3, LPCAT1, LRRK2, LRRN4, MARCO, MBIP, MRC1, MS4A15, MSLN, MTRR, MUC1,
NAPSA, NCKAP5, NDNF, NKD2, NPC2, OLR1, PARD6B, PHEX, PIGA, RAB11FIP1, RBMS2, RGCC, RHOBTB2, RIPPLY3, RNF145, ROS1, RS1, RTKN2, SDR16C5, SFTA2, SFTPA1, SFTPA2, SFTPB, SFTPC, SFTPD,
SHROOM4, SLAMF8, SLC26A9, SLC34A2, SLC39A8, SLC6A14, SLC6A4, SLCO2A1, SLCO4C1, SNX30, SUSD2, TBC1D2, TBX4, TCF21, TFEC, TFPI, TMEM100, TMEM125, TNFSF13, VEPH1, VIPR1, WNT2, WNT3A, XAGE2, ZNF385B
